L-NOREPINEPHRINE
Homo sapiens, DGIdb

Targets (8):
- BLM (BLM RecQ like helicase): DTC
- RECQL (RecQ like helicase): DTC
- CBFB (core-binding factor subunit beta): DTC
- KDM4A (lysine demethylase 4A): DTC
- APEX1 (apurinic/apyrimidinic endodeoxyribonuclease 1): DTC
- KDM4E (lysine demethylase 4E): DTC
- RUNX1 (RUNX family transcription factor 1): DTC
- POLK (DNA polymerase kappa): DTC
